# Cercopithecine betaherpesvirus 5 membrane protein US21 (gene: US21)

Organism: Homo sapiens
Source: Enrichr library Virus-Host PPI P-HIPSTer 2020
Set type: human proteins that interact, or are predicted to interact, with a virus or viral protein
Resource: http://phipster.org/

Genes (21):
- APP (amyloid beta precursor protein)
- ATM (ATM serine/threonine kinase)
- BAG3 (BAG cochaperone 3)
- ESR1 (estrogen receptor 1)
- GRB2 (growth factor receptor bound protein 2)
- HSPA4 (heat shock protein family A (Hsp70) member 4)
- PABPC1 (poly(A) binding protein cytoplasmic 1)
- RAD23B (RAD23 nucleotide excision repair protein B)
- SFN (stratifin)
- SRC (SRC proto-oncogene, non-receptor tyrosine kinase)
- STAT1 (signal transducer and activator of transcription 1)
- STAT3 (signal transducer and activator of transcription 3)
- UBC (ubiquitin C)
- UBR5 (ubiquitin protein ligase E3 component n-recognin 5)
- VARS1 (valyl-tRNA synthetase 1)
- YWHAB (tyrosine 3-monooxygenase/tryptophan 5-monooxygenase activation protein beta)
- YWHAE (tyrosine 3-monooxygenase/tryptophan 5-monooxygenase activation protein epsilon)
- YWHAG (tyrosine 3-monooxygenase/tryptophan 5-monooxygenase activation protein gamma)
- YWHAH (tyrosine 3-monooxygenase/tryptophan 5-monooxygenase activation protein eta)
- YWHAQ (tyrosine 3-monooxygenase/tryptophan 5-monooxygenase activation protein theta)
- YWHAZ (tyrosine 3-monooxygenase/tryptophan 5-monooxygenase activation protein zeta)
